PMC3573729-nl3042917 Si 005.xlsx-OWY Overlap With ANOVA-YOUNG SOX2 SOX2
Homo sapiens, Enrichr library Rummagene transcription factors

Study: PMC3573729
Set type: gene sets mined from supplementary tables of open-access papers
Resource: https://rummagene.com/

Genes (103):
SNX9, RNASE11, SMAD7, GPC4, POMGNT2, EVC, PIM2, ATXN7L1, CTBP2, SKIL, SORBS1, KHDRBS3, IL20RA, RASGRP1, AMT, GPATCH3, CST3, RAB24, BORCS6, PTGS1, GGA2, SLCO4C1, IMPA2, CDIN1, ANK2,
GRSF1, CD2, MYH9, ALDH2, RNASEH2A, WNK1, PHF19, KCNRG, HK3, PTCD1, RASSF1, ATP1A1, ZKSCAN1, HSP90AB3P, SCNN1A, MACROH2A1, ADAMTSL4, SORT1, BCAT2, ACVR1B, P4HB, CDC42EP3, SASH1, YPEL5, ZC3HAV1,
SPRED2, ASAH2, RAB30, HYAL2, DTWD2, PHACTR1, PRKCQ, HNRNPDL, NDUFAF7, SLC20A2, FNDC3B, CCL25, RAB11B, SLC6A6, TMEM145, ATP2B2, ANKRD17, SATB1, HSP90AB1, ZIK1, PNPLA1, NPY1R, VAMP1, RXRA, BAZ2A,
INPPL1, BUB1, SS18, KANSL1, FRMD6, CD160, WWP1, APOBR, SF3B1, LETMD1, BLOC1S3, AGO2, VAV3, ARHGAP10, TMED4, ZNF526, PLOD1, MLLT6, ALDH3A2, PRMT3, DUSP6, UBE2R2, SUGT1, GSN, TNK2,
PCGF5, MEIS1, CYP51A1
